Set: Skeletal Muscle Degeneration MP:0009415
Species: Mus musculus
Database: Enrichr library MGI Mammalian Phenotype Level 4 2024
Set type: genes associated with a phenotype
Resource: http://www.informatics.jax.org/

Genes (11):
- Acvr1 (activin A receptor, type 1)
- Arsb (arylsulfatase B)
- Capn3 (calpain 3)
- Des (desmin)
- Dmd (dystrophin, muscular dystrophy)
- Hat1 (histone aminotransferase 1)
- Hmbs (hydroxymethylbilane synthase)
- Large1 (LARGE xylosyl- and glucuronyltransferase 1)
- Lmna (lamin A)
- Ryr1 (ryanodine receptor 1, skeletal muscle)
- Samd1 (sterile alpha motif domain containing 1)
